# positive regulation of extracellular exosome assembly

Organism: Sus scrofa
Source: Gene Ontology annotations
Aspect: biological process
Evidence codes: IBA biological aspect of ancestor; IEA electronic annotation

Any process that activates or increases the frequency, rate or extent of extracellular vesicular exosome assembly.

Genes annotated directly (2):
- SDC1 (syndecan 1): involved in, IBA; IEA
- SDC4 (syndecan 4): involved in, IBA

Identifier: GO:1903553
Synonyms: up regulation of extracellular vesicular exosome assembly; up-regulation of extracellular vesicular exosome assembly; upregulation of extracellular vesicular exosome assembly
Parent terms: is a positive regulation of organelle assembly; is a regulation of extracellular exosome assembly
Regulates: positively regulates extracellular exosome assembly
